nucleate erythrocyte maturation
Danio rerio, Gene Ontology annotations

A developmental process, independent of morphogenetic (shape) change, that is required for a nucleate erythrocyte to attain its fully functional state. A nucleate erythrocyte is an erythrocyte with a nucleus.

Identifier: GO:0043362
Synonyms: nucleate RBC maturation; nucleate red blood cell maturation
Parent terms: is a erythrocyte maturation; part of nucleate erythrocyte development
Aspect: biological process
Evidence codes: IMP mutant phenotype

Genes annotated directly (1):
- slc40a1 (solute carrier family 40 member 1): acts upstream of or within, IMP PMID:15902304
